Chlamydophila Infections
Homo sapiens, Harmonizome dataset HuGE Navigator Gene-Phenotype Associations

Set type: phenotype
Association: gene-phenotype associations by automated GWAS curation
Measurement: genetic association by text-mining

Genes (16):
- CCL2 (C-C motif chemokine ligand 2)
- NOD1 (nucleotide binding oligomerization domain containing 1)
- APOE (apolipoprotein E)
- TNF (tumor necrosis factor)
- CFH (complement factor H)
- IL1B (interleukin 1 beta)
- CD14 (CD14 molecule)
- IL1R1 (interleukin 1 receptor type 1)
- IL6 (interleukin 6)
- HLA-DRB1 (major histocompatibility complex, class II, DR beta 1)
- HLA-A (major histocompatibility complex, class I, A)
- CCL5 (C-C motif chemokine ligand 5)
- HLA-B (major histocompatibility complex, class I, B)
- CXCL8 (C-X-C motif chemokine ligand 8)
- MBL2 (mannose binding lectin 2)
- LTA (lymphotoxin alpha)
